hsa-miR-4321
Homo sapiens, Harmonizome dataset TargetScan Predicted Conserved microRNA Targets

Link: http://www.targetscan.org/cgi-bin/targetscan/vert_70/targetscan.cgi?mirg=hsa-miR-4321
Set type: microRNA
Association: target gene-microRNA associations predicted using conserved miRNA seed sequences
Measurement: association by computational motif search

Genes (9):
TLCD3B, SLC25A35, RORB, TBX15, DYRK1A, MFAP3L, KAT6B, THTPA, NDOR1
